Organism: Mus musculus
Source: TransmiR v3, ChIP-seq

Level 1: binding at a predicted promoter (2):
mmu-mir-101c, mmu-mir-6236

Level 2: binding at a promoter supported by high-throughput data (1):
mmu-mir-1950

Transcription factor: Rbbp4 (retinoblastoma binding protein 4, chromatin remodeling factor)
